GO term: early phagosome
Species: Rattus norvegicus
Database: Gene Ontology annotations
Description: A membrane-bounded intracellular vesicle as initially formed upon the ingestion of particulate material by phagocytosis.
Identifier: GO:0032009
Synonyms: early phagocytic vesicle
Parent terms: is a phagocytic vesicle
Child terms with annotated genes: early phagosome membrane (3)
Aspect: cellular component
Evidence codes: IEA electronic annotation; ISO sequence orthology; ISS sequence or structural similarity

Genes annotated directly (1):
- Unc13b (unc-13 homolog B): located in, ISO

Genes annotated directly: located in, IEA; ISO (6):
- Unc93b1 (unc-93B1 regulator of TLR signaling)
- Slc9a9 (solute carrier family 9 member A9)
- Appl1 (adaptor protein, phosphotyrosine interacting with PH domain and leucine zipper 1)
- Appl2 (adaptor protein, phosphotyrosine interacting with PH domain and leucine zipper 2)
- Tlr7 (toll-like receptor 7)
- Tlr9 (toll-like receptor 9)

Genes annotated directly: located in, ISS; ISO (7):
Pla2g5, Rab5a, Rab5al1, Snx3, Syk, Syt11, Syt7

Further genes annotated to more specific terms (2):
Mtmr4, Rab31
